# Larsen syndrome ORPHA:503

Organism: Homo sapiens
Source: Enrichr library Orphanet Augmented 2021
Set type: genes associated with a disease
Resource: http://www.orphadata.org/

Genes (101):
KIAA1217, ABL1, ERRFI1, FLNB, DOCK6, RAI14, ADGRG6, SEMA3F, DSP, DAG1, NR2F2, S100A16, RTKN, PACSIN3, SIX5, SH3BP4, CCN1, TANC1, LAMB1, LRP5, POFUT1, LRIG3, ITPR3, DLG5, MYO1B,
LRP11, AMOTL2, CTNND1, CARD10, SUN1, KRT19, AJUBA, KRT8, NIBAN2, SH3D19, AGRN, ERBB2, SNX33, CASKIN2, MYO1C, BAIAP2L1, RBFOX2, GCN1, ITGA3, LAMC1, HDLBP, FKBP9, TEAD3, EIF4G1, YES1,
SDC1, CCND1, RRBP1, TEAD4, KCTD3, GNG12, NFE2L1, KIF1C, CDC42BPB, RHBDF1, ACACA, EPHA2, EPS8L2, LIMA1, PTPRF, BCAR3, DSG2, THSD4, LAMA3, PKP3, FAT1, NHSL3, SHB, DAB2IP, LAMB2,
PLXNB1, TEAD1, CNOT12, ARHGEF28, BCAR1, GPR39, ARHGEF16, HSPG2, ACTN4, PLXNA1, KRT18, EGFR, PPIC, NR2F6, CEP170B, EPHB4, TJP1, LAMA5, PTPN21, FERMT1, YAP1, PLCB3, PTPRK, GNA11, TMEM54,
AHNAK2
